Organism: Homo sapiens
Source: Enrichr library Rare Diseases AutoRIF Gene Lists
Set type: genes associated with a disease
Resource: https://amp.pharm.mssm.edu/geneshot/

Genes (121):
- AARS1 (alanyl-tRNA synthetase 1)
- ABO (ABO, alpha 1-3-N-acetylgalactosaminyltransferase and alpha 1-3-galactosyltransferase)
- ABR (ABR activator of RhoGEF and GTPase)
- ADO (2-aminoethanethiol dioxygenase)
- AFP (alpha fetoprotein)
- ALPI (alkaline phosphatase, intestinal)
- AMER1 (APC membrane recruitment protein 1)
- AMN (amnion associated transmembrane protein)
- AOX3P (aldehyde oxidase 3, pseudogene)
- APOB (apolipoprotein B)
- AQP4 (aquaporin 4)
- ATP5F1E (ATP synthase F1 subunit epsilon)
- BAD (BCL2 associated agonist of cell death)
- BID (BH3 interacting domain death agonist)
- BTK (Bruton tyrosine kinase)
- C2 (complement C2)
- C3 (complement C3)
- CA1 (carbonic anhydrase 1)
- CA2 (carbonic anhydrase 2)
- CA3 (carbonic anhydrase 3)
- CA4 (carbonic anhydrase 4)
- CARS1 (cysteinyl-tRNA synthetase 1)
- CARS2 (cysteinyl-tRNA synthetase 2, mitochondrial)
- CASP3 (caspase 3)
- CASP9 (caspase 9)
- CBLIF (cobalamin binding intrinsic factor)
- CCR5 (C-C motif chemokine receptor 5)
- CD4 (CD4 molecule)
- CD5 (CD5 molecule)
- CD68 (CD68 molecule)
- CEL (carboxyl ester lipase)
- CFTR (CF transmembrane conductance regulator)
- CHN2 (chimerin 2)
- CLC (Charcot-Leyden crystal galectin)
- CNP (2',3'-cyclic nucleotide 3' phosphodiesterase)
- COIL (coilin)
- COL4A5 (collagen type IV alpha 5 chain)
- CRYAB (crystallin alpha B)
- CTNS (cystinosin, lysosomal cystine transporter)
- DAP (death associated protein)
- DARS2 (aspartyl-tRNA synthetase 2, mitochondrial)
- DGUOK (deoxyguanosine kinase)
- EIF2B1 (eukaryotic translation initiation factor 2B subunit alpha)
- EIF2B2 (eukaryotic translation initiation factor 2B subunit beta)
- ERG (ETS transcription factor ERG)
- FARS2 (phenylalanyl-tRNA synthetase 2, mitochondrial)
- FGF2 (fibroblast growth factor 2)
- FH (fumarate hydratase)
- FOXP3 (forkhead box P3)
- GALE (UDP-galactose-4-epimerase)
- GAMT (guanidinoacetate N-methyltransferase)
- GFAP (glial fibrillary acidic protein)
- GFER (growth factor, augmenter of liver regeneration)
- GLA (galactosidase alpha)
- GPI (glucose-6-phosphate isomerase)
- GSS (glutathione synthetase)
- HIF1A (hypoxia inducible factor 1 subunit alpha)
- HTT (huntingtin)
- IDE (insulin degrading enzyme)
- IL2 (interleukin 2)
- IRAK1 (interleukin 1 receptor associated kinase 1)
- LCT (lactase)
- MAG (myelin associated glycoprotein)
- MAK (male germ cell associated kinase)
- MAL (mal, T cell differentiation protein (MAL blood group))
- MALL (mal, T cell differentiation protein like)
- MBP (myelin basic protein)
- MCC (MCC regulator of Wnt signaling pathway)
- MGME1 (mitochondrial genome maintenance exonuclease 1)
- MIP (major intrinsic protein of lens fiber)
- MLC1 (modulator of VRAC current 1)
- MOG (myelin oligodendrocyte glycoprotein)
- MPV17 (mitochondrial inner membrane protein MPV17)
- MT-ND5 (mitochondrially encoded NADH dehydrogenase 5)
- MYD88 (MYD88 innate immune signal transduction adaptor)
- MYT1 (myelin transcription factor 1)
- NARS2 (asparaginyl-tRNA synthetase 2, mitochondrial)
- NOS2 (nitric oxide synthase 2)
- NUCLEOLIN (nucleolin multifunctional protein)
- OLAH (oleoyl-ACP hydrolase)
- OPA1 (OPA1 mitochondrial dynamin like GTPase)
- PALM (paralemmin)
- PARS2 (prolyl-tRNA synthetase 2, mitochondrial)
- PIP (prolactin induced protein)
- PLP1 (proteolipid protein 1)
- PML (PML nuclear body scaffold)
- PMP22 (peripheral myelin protein 22)
- POLE (DNA polymerase epsilon, catalytic subunit)
- POLG (DNA polymerase gamma, catalytic subunit)
- POLG2 (DNA polymerase gamma 2, accessory subunit)
- POLL (DNA polymerase lambda)
- POMC (proopiomelanocortin)
- PRKN (parkin RBR E3 ubiquitin protein ligase)
- PRNP (prion protein (Kanno blood group))
- RARB (retinoic acid receptor beta)
- RARS2 (arginyl-tRNA synthetase 2, mitochondrial)
- RASA2 (RAS p21 protein activator 2)
- RHO (rhodopsin)
- RIDA (reactive intermediate imine deaminase A)
- RRM2B (ribonucleotide reductase regulatory TP53 inducible subunit M2B)
- SCD (stearoyl-CoA desaturase)
- SCO1 (synthesis of cytochrome C oxidase 1)
- SCO2 (synthesis of cytochrome C oxidase 2)
- SLC6A4 (solute carrier family 6 member 4)
- ST14 (ST14 transmembrane serine protease matriptase)
- STAM (signal transducing adaptor molecule)
- STAR (steroidogenic acute regulatory protein)
- STMN2 (stathmin 2)
- STRADA (STE20 related adaptor alpha)
- SUCLA2 (succinate-CoA ligase ADP-forming subunit beta)
- SUCLG1 (succinate-CoA ligase GDP/ADP-forming subunit alpha)
- TK2 (thymidine kinase 2)
- TMEM70 (transmembrane protein 70)
- TWNK (twinkle mtDNA helicase)
- TYMP (thymidine phosphorylase)
- TYROBP (transmembrane immune signaling adaptor TYROBP)
- UBC (ubiquitin C)
- UNG (uracil DNA glycosylase)
- WT1 (WT1 transcription factor)
- XG (Xg glycoprotein (Xg blood group))
- ZBTB38 (zinc finger and BTB domain containing 38)

Set: Alpers syndrome
